# liver (part 2 of 5)

Organism: Sus scrofa
Source: TISSUES (Jensen lab), experiments channel; confidence from 1 to 5
Aspect: BrendaTissueOBO

1: A large very vascular glandular organ of vertebrates that secretes bile and causes important changes in many of the substances contained in the blood (as by converting sugars into glycogen which it stores up until required and by forming urea). 2: Any of various large compound glands associated with the digestive tract of invertebrate animals and probably concerned with the secretion of digestive enzymes.

Genes annotated directly: confidence 1, Aarhus; FAANG, continued:
PSPH PTCD1 PTER PTGS1 PTN PTPN2 PTPN6 PTPRM PURA PXYLP1 PYCR2 QSER1 QTGAL RAB11FIP3 RAB20 RAB2B RAB33B RAB3IL1 RABEP2 RABEPK RABGAP1 RAD1 RAD50 RAP1B RASA1
RASL11A RASSF7 RBBP8 RBIS RBM25 RCC1 RCE1 RCN3 RESF1 REXO4 RFESD RGS14 RHOF RIC8A RILPL2 RIN2 RIOK1 RIOK2 RNASEH2A RND1 RNF19B RNF214 RNF216 RNF227 RNF25
RPA2 RPIA RPL7L1 RPS6KA4 RPS6KB2 RRM1 RRP36 RRS1 RSL24D1 RTKN RTN4 RUFY1 RUNDC1 S100A4 S100PBP SAAL1 SAC3D1 SACK1G SART1 SAT2 SBF2 SBSPON SCAMP4 SCAP SCARF1
SCYL1 SDHAF3 SEPTIN8 SERGEF SERINC5 SERPINB6 SETD1A SFRP5 SFTPA1 SH3BGR SHANK2 SHFL SHH SHROOM1 SIAH2 SIK2 SIL1 SIN3B SIPA1 SIRT6 SLC23A1 SLC23A2 SLC25A46 SLC25A48 SLC27A3
SLC27A4 SLC31A2 SLC35A4 SLC35E1 SLC39A13 SLC39A6 SLC44A2 SLC46A1 SLC4A2 SLC9D1 SMC5 SMG8 SMG9 SMIM26 SNAPC2 SNCG SNRPD1 SNX15 SNX21 SOX5 SPATA24 SPPL2B SPSB2 SPTY2D1 ST3GAL4
STAP2 STARD3NL STING1 STMN1 STN1 STOML1 STX10 SULT1C2 SUPT16H SWAP70 SWSAP1 SYDE1 SYK SYTL3 TBC1D10B TBC1D20 TBC1D24 TBC1D7 TBC1D9B TCF7 TCIRG1 TENT2 TENT4A TEPSIN TFDP1
TGIF1 THOC3 THUMPD1 TICAM2 TIE1 TJP3 TLR1 TMCO4 TMCO6 TMED1 TMEM126A TMEM134 TMEM143 TMEM14A TMEM150C TMEM161B TMEM176A TMEM176B TMEM223 TMEM38A TMEM86A TMEM9 TMF1 TNFAIP8 TNIP2
TNNC2 TOMM70 TOPBP1 TP53I11 TPGS2 TRIM3 TRIM37 TRIP4 TRMT1 TRMT1L TRMT5 TRMT61B TRMU TRPT1 TSLIG1 TSLIG3B TSLIG3C TSPAN17 TSPO TTC17 TTC19 TUT1 TWNK TXNDC9 TYK2
TYW3 UBA7 UBAC2 UBE2F UBE2L6 UBE3D UBR5 UBR7 UEVLD ULK3 UNC93A UNC93B1 UNG URI1 USE1 USP16 USP20 USP33 UTP15 VAV1 VPS13C VPS37C VPS45 WDFY1 WDR18
WDR33 WDR36 WDR5 WDR74 WDR89 WIZ XAB2 XYLT2 YIF1B YJU2 YTHDC2 YTHDF2 ZBED3 ZBED5 ZC3H3 ZC3H8 ZCCHC8 ZCCHC9 ZCRB1 ZDHHC5 ZFP28 ZFP62 ZFPL1 ZFYVE19 ZHX2
ZNF181 ZNF189 ZNF205 ZNF22 ZNF32 ZNF322 ZNF408 ZNF454 ZNF524 ZNF526 ZNF598 ZNF628 ZNF672 ZNF791 ZNHIT2 ZNHIT3

Genes annotated directly: confidence 0, Aarhus; FAANG (324):
A0A286ZWF8_PIG, A0A287A0S5_PIG, A0A287A4T4_PIG, A0A5G2R9S5_PIG, ACAP3, ACKR4, ACP4, ACSL5, ACTG2, ACTR5, ADAMTS7, AFAP1L1, AK1, ALDH1A2, AMIGO2, ANGPT4, ANKRD13D, ANKRD33, AQR, ARMC5, ATG16L2, ATP8B2, ATRIP, AVL9, BAK1,
BATF3, BRAT1, BRF2, C17orf80, C19orf47, C1H15orf61, C3H16orf54, C5AR2, C9orf85, CA4, CA8, CALR3, CAMKMT, CBX8, CCDC121, CCDC159, CCK, CCL8, CCR5, CD1.1, CD200, CD27, CD79B, CDC14B, CDC42EP2,
CDKN2D, CDYL2, CEP70, CEP78, CFAP126, CHL1, CHST1, CHST12, CLASP1, CLEC1A, CNTROB, CRABP1, CRTC1, CSGALNACT1, CTDSPL2, CTPS1, CYB561D1, CYB5R4, DACT3, DBR1, DDX11, DENND2A, DMTN, DNMT3A, DOK2,
DOK4, DTX4, EAF2, EFEMP2, EFNA2, EHBP1L1, EHF, EMILIN2, ENPEP, EPM2AIP1, ERICH5, EVC, EVI2A, EXD1, F1RY71_PIG, F1S2L9_PIG, FAM110A, FAM111A, FAM111B, FAM171A2, FAM43A, FANCE, FBXW8, FIZ1, FLI1,
FMNL1, FOCAD, GAS6, GCNT1, GDF10, GJC1, GLP2R, GNA15, HARBI1, HECW1, HERC5, HES6, HOMER3, HYAL3, I3L9K8_PIG, I3LTW5_PIG, ICA1, ICOSLG, IFT140, IFT81, IL15, IL2RB, INCENP, IPPK, IQCB1,
ITGAM, ITGB4, ITGB7, KAZALD1, KCNB2, KCNK6, KIAA0513, KIAA1328, KLC2, KRI1, LAYN, LCN12, LINGO1, LNPEP, LOC100512181, LOC100516085, LOC100519022, LOC100520248, LOC100520903, LOC100521069, LOC106510284, LOC106510645, LOC110255283, LOXL1, LRP3,
LTB4R2, LTBP3, LYPD3, LYSMD1, MAB21L1, MAG, MAMDC2, MAP1S, MAP3K5, MAP3K6, MAPK8IP1, MAPK8IP3, MARCHF1, MAST2, MCPH1, MED26, METTL15, MIPOL1, MMP23, MPST, MRPL51, MS4A2, MSH3, MTHFD1L, MUC1,
MUS81, MUTYH, MVB12B, MXD3, MYH7B, MYO19, MYO1F, MYO7A, MYOZ2, MZB1, NAALADL1, NCALD, NCMAP, NEURL1, NFATC1, NICOL1, NINL, NPHP1, NRDE2, NRTN, NUAK2, NUP160, OSBPL11, OXCT1, P3H4,
PDE8B, PDGFA, PEX12, PHF13, PHOSPHO2, PIBF1, PIH1D2, PIK3CD, PIP5K1C, PKD1, PLCD3, PLD4, PMEPA1, POLA2, POLM, PPM1M, PRPF40B, PSTPIP1, PTGIR, PURG, PYCARD, RAB3A, RAPGEF6, RARG, RASGRP2,
REEP2, RFLNB, RFTN2, RIPOR3, RMND5B, RRP8, RSAD1, S100A12, S100A14, SACK1F, SARS2, SCAMP1, SGSM3, SH2B2, SH3TC1, SHF, SHLD2, SIMC1, SIRAL2, SIT1, SLA-DOA, SLC15A3, SLC16A4, SLC25A19, SLC27A6,
SLC37A2, SLN, SMARCD3, SNAP47, SNX16, SPAG8, SPATA2L, SPIDR, SPN, SUMF2, TACC2, TAGAP, TBC1D16, TCAP, TCF7L1, TDP1, TECPR1, TEDC2, TERB2, TGFB3, THAP6, TIMELESS, TMEM107, TMEM132C, TMEM138,
TNFSF13B, TNK1, TNNT1, TREX1, TRIM10, TRIP6, TRMT11, TSPAN33, TUBD1, TULP3, TYRO3, UBIAD1, UBOX5, USP31, VPS9D1, VWF, WDR17, XRCC2, YME1L1, ZBTB24, ZFAT, ZFP69B, ZNF202, ZNF260, ZNF274,
ZNF280D, ZNF283, ZNF316, ZNF317, ZNF341, ZNF366, ZNF397, ZNF461, ZNF503, ZNF527, ZNF546, ZNF567, ZNF575, ZNF576, ZNF584, ZNF608, ZNF613, ZNF624, ZNF646, ZNF668, ZNF692, ZNF713, ZNF783, ZNF786

Genes annotated directly: confidence 2, Aarhus | confidence 1, Array; FAANG (220):
A0A287ARF8_PIG, ABHD6, ACAD9, ACAT2, ACIN1, ACLY, ACSM3, ADSL, AFDN, ANKH, ANKRD13A, ANKRD46, AP1B1, AP2B1, APEH, ARPIN, ATG9A, BAIAP2, BASP1, BMP6, BPHL, BSDC1, C8orf82, CAB39, CALCOCO1,
CCDC71L, CD93, CDC42BPB, CDC42EP4, CEBPG, CGNL1, CHD4, CISH, CLDN5, CNTF, COG1, COL1A2, COMMD4, COQ4, CRKL, DCTN1, DCTN2, DDX1, DECR2, DEF8, DHRS7, DHX15, DIPK2A, DNAJB2, DSP,
DST, EFR3A, EFTUD2, EMC10, EMP2, ENTPD8, FAM8A1, FAXDC2, FBLN5, FGGY, FLNB, FNDC3A, FOXA1, FOXA2, FXYD6, GADD45G, GLYR1, GMPPA, GOLGA4, GOLGB1, GPLD1, HDAC5, HEATR1, HP1BP3, IRF6,
IRF9, ITGAV, JMJD8, JUP, K7GNK3_PIG, KPNB1, LOC100515551, LOC100736566, MAP7D1, MAPK6, MASP1, MAZ, MBOAT7, MGRN1, MIMS2, MMP14, MRPL39, MRPL52, MRPL53, MTSS1, MTUS1, MX1, NAA60, NABP2, NBL1,
NCBP2, NCL, NDUFAF1, NEK9, NELFE, NFX1, NGFR, NPEPPS, NREP, NSUN2, NTN1, NUGGC, NUMA1, NUP50, NUTF2, OGDHL, ONECUT1, ORAI3, P3H2, PBXIP1, PHB1, PHGDH, PIPOX, PITPNA, PITRM1,
PLEKHF1, PLOD1, PM20D2, PMPCB, PNPO, POLB, POLR3K, PPM1L, PPP1R1A, PPP1R3B, PREB, PRKD2, PSMC2, PSMD1, PTPN18, PWP1, RALBP1, RBM47, REEP6, RGL2, RHOBTB3, RNPEPL1, RRAGC, S100A11, SENP3,
SERPINB1, SESN1, SETD3, SH3D19, SHC1, SLC17A4, SLC25A16, SLC30A10, SLC33A2, SLC35B1, SLC35D1, SLC35E2, SMOC1, SMPDL3A, SMTN, SNRPG, SNX1, SPG7, SPI1, SPOP, SPTAN1, SRRT, SRSF11, SRSF3, SRSF4,
ST3GAL5, STOM, SUOX, SUPT5H, SZRD1, TAPT1, TARDBP, TBC1D10A, TCF25, TCN2, TFAM, THAP11, THNSL2, THY1, TIMCC, TMBIM4, TMEM106B, TMEM127, TMEM167B, TMEM203, TMEM263, TMEM33, TPM1, TPRA1, TRAF4,
TRIM25, TSPAN14, TSPYL1, TXNDC11, UBA5, UBD, UBE2H, UMPS, VCAM1, VPS4A, VSNL1, WBP1, XPOT, YWHAG, ZBTB22, ZBTB7A, ZFAND5, ZFP36L2, ZNF277, ZRANB2

Genes annotated directly: confidence 0, Aarhus | confidence 1, Array (56):
SLC12A6, UBTD2, TLR8, RET, DOCK10, MCM2, TRPM3, CCND2, PYROXD2, F1STV2_PIG, RTL6, CEP41, CITED1, PEG3, TMEM268, I3LAX9_PIG, NFKB1, ATP2B3, S1PR3, NKRF, ADCYAP1R1, ROBO2, TCEANC, ZKSCAN8, PHIP,
PPT1, ZNF516, F1S3X0_PIG, ACE2, ARHGEF9, ATP9A, SLC9A6, PDE5A, OIP5, NRM, INPP5K, SLC2A10, ASAH2, ZDHHC17, MITF, XPNPEP3, ZNF280C, FGD1, CCDC180, LMO7, ZNF362, STS-2, PARP12, CERS6, REPS2,
TAB3, ARHGEF6, UBAP2L, SIDT1, PRDM10, CPSF4

Genes annotated directly: confidence 1, Aarhus | confidence 0, Array; FAANG (97):
- ATOH8 (atonal bHLH transcription factor 8)
- SOWAHB (sosondowah ankyrin repeat domain family member B)
- FBXO6 (F-box protein 6)
- CITED4 (Cbp/p300 interacting transactivator with ED-rich tail 4)
- C2orf88
- TTLL4 (tubulin tyrosine ligase like 4)
- USP18 (ubiquitin specific peptidase 18)
- SLC1A2 (solute carrier family 1 member 2)
- ABCB6 (ATP binding cassette subfamily B member 6)
- MX2 (MX dynamin like GTPase 2)
- EXD3 (exonuclease 3'-5' domain containing 3)
- NPR2 (natriuretic peptide receptor 2)
- SIRT1 (sirtuin 1)
- TOR4A (torsin family 4 member A)
- ABHD1 (abhydrolase domain containing 1)
- LIN37 (lin-37 DREAM MuvB core complex component)
- URB2 (URB2 ribosome biogenesis homolog)
- SFT2D3 (SFT2 domain containing 3)
- CEP128 (centrosomal protein 128)
- ANKMY2 (ankyrin repeat and MYND domain containing 2)
- FSCN2 (fascin actin-bundling protein 2, retinal)
- DCAF10 (DDB1 and CUL4 associated factor 10)
- TMEM43 (transmembrane protein 43)
- CCHCR1 (coiled-coil alpha-helical rod protein 1)
- CENPW (centromere protein W)
- PLAC8 (placenta associated 8)
- RSAD2 (radical S-adenosyl methionine domain containing 2)
- MSX1 (msh homeobox 1)
- TUBGCP4 (tubulin gamma complex component 4)
- TUBGCP6 (tubulin gamma complex component 6)
- MYH7 (myosin heavy chain 7)
- MMP11 (matrix metallopeptidase 11)
- LOC100513362 (zinc finger protein 211)
- ISLR (immunoglobulin superfamily containing leucine rich repeat)
- RAB34 (RAB34, member RAS oncogene family)
- GLMN (glomulin, FKBP associated protein)
- ING2 (inhibitor of growth family member 2)
- DDX51 (DEAD-box helicase 51)
- TNFRSF17 (TNF receptor superfamily member 17)
- MYL1 (myosin light chain 1)
- POGLUT1 (protein O-glucosyltransferase 1)
- SETDB1 (SET domain bifurcated histone lysine methyltransferase 1)
- PUS3 (pseudouridine synthase 3)
- TRIB3 (tribbles pseudokinase 3)
- LIN7B (lin-7 homolog B, crumbs cell polarity complex component)
- STXBP5 (syntaxin binding protein 5)
- GSE1 (Gse1 coiled-coil protein)
- EXOSC6 (exosome component 6)
- TSPAN11 (tetraspanin 11)
- DDX55 (DEAD-box helicase 55)
- SLC5A9 (solute carrier family 5 member 9)
- PGAP3 (post-GPI attachment to proteins phospholipase 3)
- TRIM15 (tripartite motif containing 15)
- EREG (epiregulin)
- KLHL8 (kelch like family member 8)
- WDR11 (WD repeat domain 11)
- RIPK4 (receptor interacting serine/threonine kinase 4)
- CCDC125 (coiled-coil domain containing 125)
- A0A5G2QK97_PIG
- TLNRD1 (talin rod domain containing 1)
- ABRAXAS1 (abraxas 1, BRCA1 A complex subunit)
- NID2 (nidogen 2)
- IRGQ (immunity related GTPase Q)
- SIPA1L2 (signal induced proliferation associated 1 like 2)
- AMOTL2 (angiomotin like 2)
- HLX (H2.0 like homeobox)
- C2CD3 (C2 domain containing 3 centriole elongation regulator)
- RHBDL1 (rhomboid like 1)
- TAF3 (TATA-box binding protein associated factor 3)
- TTC7A (tetratricopeptide repeat domain 7A)
- PML (PML nuclear body scaffold)
- CRY1 (cryptochrome circadian regulator 1)
- BIVM (basic, immunoglobulin-like variable motif containing)
- PEX6 (peroxisomal biogenesis factor 6)
- ZDHHC18 (zinc finger DHHC-type palmitoyltransferase 18)
- LTV1 (LTV1 ribosome biogenesis factor)
- PARVB (parvin beta)
- TRIM4 (tripartite motif containing 4)
- LOC100153094 (glutathione S-transferase theta-1)
- MSI2 (musashi RNA binding protein 2)
- ZNF79 (zinc finger protein 79)
- DHODH (dihydroorotate dehydrogenase (quinone))
- RNF20 (ring finger protein 20)
- NEBL (nebulette)
- FJX1 (four-jointed box kinase 1)
- SHROOM3 (shroom family member 3)
- ZNF451 (zinc finger protein 451)
- BMP10 (bone morphogenetic protein 10)
- VPS8 (VPS8 subunit of CORVET complex)
- AKAP5 (A-kinase anchoring protein 5)
- NRIP1 (nuclear receptor interacting protein 1)
- WRAP73 (WD repeat containing, antisense to TP73)
- ADRB1 (adrenoceptor beta 1)
- CEP170B (centrosomal protein 170B)
- MOB3C (MOB kinase activator 3C)
- TCHP (trichoplein keratin filament binding)
- DPH1 (diphthamide biosynthesis 1)

Genes annotated directly: confidence 0, Array (964):
GPRIN1 PRICKLE2 PIP5KL1 SCRT1 UNC119 GABRB2 PBK GRAP2 TRAIP DSG1 STK32C N4BP3 PIF1 LOC110255232 ADGRB2 A0A287B6P1_PIG SYN2 PLK1 MNX1 KCNK17 NIM1K KCNJ3 CHODL I3L9Z6_PIG LOC100524508
WNK2 LOC100519710 QRFP OLIG1 IKBKE TCEAL4 LOC100518301 EPHA4 PCDH17 MAST4 F1SUX2_PIG CDH16 PLCH1 PLIN4 BARD1 MST1R LOC100153913 TLDC2 PGLYRP1 LOC100153719 A0A5G2QGQ9_PIG MEGF11 RCAN2 GRAMD1B ARHGAP28
XYLT1 BBS10 SH2D4B P2RY10 FAM3B CCDC198 SAMD5 NPSR1 DNAJC27 RINL NKX2-8 ssc-miR-139-5p FBLN2 LOC110259001 RHCE A0A5G2QIM0_PIG IL17RD PRSS53 COL8A1 CABCOCO1 MIR146B PTCRA OPRK1 LOC100737988 TRIM7
CEP97 SFXN3 SLC26A5 NMUR1 A0A5G2QQM5_PIG MAGI2 FGF21 ELP5 NALF2 DISP2 CLCN5 EPHB3 HSD11B1L FHL3 CEACAM16 SCNN1A ANKRD60 SCN3A F1RXJ3_PIG TBC1D32 MAP1B HMX1 MIR30D SLC24A4 PLA2G1B
LRIG3 KRT25 ZNF462 TCHHL1 FOXN4 PRND TBX20 STEAP1 TMCC2 CYSRT1 BTBD17 TC2N EYA1 TBC1D30 BSPRY TOX3 UTS2 FANCG ATP6V1B1 TRDN LDLRAD2 FOXI2 MIR187 NTNG1 SLC24A1
SFI1 PLXDC1 HENMT1 NCAPD3 WNT1 AGPAT4 NLRP7 CCNE2 ssc-miR-19b ESPNL GLI2 RUNX1 ASCL4 ATG9B A0A5G2R693_PIG GSG1L EPHB2 CFAP70 SYNDIG1 HAVCR1 CCL17 ADCY1 A0A5G2R0P8_PIG DKK2 DPEP1
EXOG ADGRB3 ZDHHC23 PHF19 SMYD1 DRD2 SOX21 ZNF365 UPTI LOXL2 MEPCE DUOX2 ARK2C GPRASP3 DPP6 HSPA12A KCND2 CCDC60 MIRLET7A-1 HPSE2 SLC10A2 SLC22A15 PACSIN1 TMEM239 PDPN
RP1L1 ANLN CRNN AMELX FIGLA TAF4B NEMP2 PRUNE2 LOC100158167 LOC100525318 MDGA2 NIPAL1 ABTB3 ARHGEF5 IKZF4 ARHGAP36 P2RX5 LOC100512174 HR STRA8 C9orf131 SPATA6L SLITRK5 SYTL5 MAPK10
ZIC1 TMEM145 FILIP1L ZNF831 KCNH2 GATA5 TLE3 SCN8A CDON A0A5G2R0J5_PIG DYNC2H1 SOBP TNNI1 LOC100739499 ssc-miR-708-5p PABPN1L PCDH19 KLHL1 SUSD1 PKNOX2 LOC100523076 LOC100737816 CLEC19A PNPLA3 REM1
P2RX6 DIPK2B MIR323 HMGA2 DLG2 EDA ZNF268 LOC100515784 MIR652 ADGRD1 FBXO40 F1S7L1_PIG TBX19 COL13A1 CHRNA9 HCRT TMEM67 DOK5 LOC100522225 PLEKHG2 USP35 LRRC73 WDHD1 CRTAC1 IGSF9
KRT10 HS6ST3 GRIN2A MYO5A MIR1285 CHRDL2 RAB11FIP5 TRPM6 CA10 ZNF582 A0A5G2QZE0_PIG LOC100154979 TEX12 PLEKHS1 C3orf18 GDPD5 COL4A6 RAB36 PDE1C PDE10A AGAP2 LOC100157987 PTGER3 CCL24 CELA2
A0A287AX26_PIG KCNJ11 LOC100625810 SGPP2 FA2H LOC100525729 SLFNL1 ZAN CRACR2A MIR23B SYNGR3 SLC30A3 PLA2G3 DCP1B RNF222 JPH2 ssc-miR-92a POU6F1 CCDC24 LOC100514986 MED24 CRACD HOXB6 CORO2B LOC100513868
PLPP7 VDR ADAM22 PTH2 SIM1 ZNF184 CAVIN4 PAQR4 SEC31B SYNC HAND1 PLK4 FLYWCH1 FAM177B PARD6G COL8A2 KCNC3 FOXD4 DENND5B FOXJ1 LOC100154323 PRPH TRPS1 A0A5G2QZ01_PIG SLC24A2
DPF1 WFDC5 WNT10B ZC3H12B SLC30A4 ADAMTS19 P2RY14 EMX2 LOC100622424 ABCA9 MCCD1 MIR125A HMX2 MATN1 BNC2 PTPN23 SORCS3 OR51E2 LOC100156062 OR51E1 GP2 SP9 ARAP2 PNLIP RAD51AP1
MIR34A KIF3C LOC100154042 PRR15 HOXB5 TMEM158 ADORA1 VPS37D PKP1 SPINK4 CHEK1 LOC100152712 AMMECR1 VAMP1 TMEM45B ZNF81 JPH4 DGKE LRRC4 NEFM MGAT3 A0A5G2RFA1_PIG FOXB1 PHF10 LOC100153366
SRGAP1 ANK2 PPP2R2C TMTC1 CYP11A1 NTRK3 A0A5G2RHI4_PIG EDAR LOC100524156 BPIFB2 LDLRAD1 LOC100620277 DLK2 LOC110258722 CLEC7A ADD2 PRKCG LOC110255374 IGSF1 COLGALT2 EFR3B SH2D7 MIR9-1 LOC100157508 STAG3
ABI2 PAK3 WDR27 MIR149 ESRRG KLF8 K7GKB8_PIG BTBD8 LRRC27 DCLK2 RRH SPATA3 COL21A1 PNOC ENTREP2 SEMA3C CDH6 CACHD1 TRIM62 POLR1F PRKG1 CCNB2 MAP2 GPR52 PERM1
ARFGEF3 DOC2A HAS1 CLC RNF182 CLDN15 LOC100737912 POLE INSYN2A LRRK2 MIRLET7I LHX8 B3GNT4 ZC3H12C KY PAEP MIR27A ASB5 LIF VANGL2 PRDM12 TTC24 NKX6-1 KLHDC7B KCP
MIR411 LOC100517900 ZNF792 GNG13 MEOX2 NRXN2 RGR C14H8orf74 LHFPL7 GRIA1 LMLN SULT4A1 GTPBP2 BPIFA1 SYT9 ASB15 ADAMTS5 LRTM2 LRRN2 SNAP91 LOC100158011 FOXL1 MYBL1 DUSP13B MIR504
MROH6 LRWD1 TCF23 C4H1orf52 OR10Z1 LDB3 VENTX ALOX15B ALKBH4 GAREM2 HOXD4 SLC5A8 QRICH2 LOC100738412 SLC30A8 DNAH12 DRAXIN NDEL1 FGF12 CHST11 KCNG1 ADGRG5 TNC LOC100516511 DMRTB1
CLDN11 RAP1GAP ssc-miR-296-5p CTNNA2 GPR183 ERI2 DNAJA4 MC3R EPHA7 CADM3 A0A287BGX5_PIG CRYBB3 P4HA3 NHLH2 F1S1H9_PIG OR6V1 PDE1B BOC PIGR LRRTM3 STMN2 SAG CENPE NIPAL4 XKR4
ARSL ssc-miR-365-3p SPATA20 DNHD1 GRP LOC100157955 TRAF3IP3 LPAR1 TFCP2L1 SYNDIG1L KRT72 LEF1 ASPHD2 LOC100519473 GFRA4 XRRA1 CNTNAP5 LIPM PRDM6 ITGBL1 CASZ1 MIR503 CEP135 PRSS36 LOC110258642
FAM170B LOC100627167 PLCH2 INPP5J RASGEF1A NGB FAIM2 LGI3 SCN7A QRFPR INPP4B RAD54B LOC100153240 LOC100521140 LOC100736710 GRHL2 KLHL33 SOX11 AFF2 TREM1 FMN2 NR5A1 SEMA4F PRSS56 CPA1
RAB26 SCML4 ABCA7 MIR181B-2 ZNF711 SEMA3A TMEM201 P2RY1 GPX2 MRC2 MASTL CSF2 KNDC1 SLX4 CKAP2 CA11 APAF1 CASR TMEM116 TRPC4 F1RF63_PIG NHSL2 SRCIN1 WNT9B GALNT9
FCRLA STK32A A0A287B8J8_PIG DPP10 MIR95 OR4K2 PRSS16 HMX3 CUL7 IL12A FNDC1 FOXE3 PLAG1 ISX ROR1 TANC2 EFNA5 AQP5 OSBP2 IFNA1 MIR124A-2 RASSF4 NTN5 C1QL3 FXYD3
BICD1 MED12L MIR184 IGF2BP1 ZC3H12D HOXB8 SUSD4 TBC1D22B CACNB2 SLC35E4 LOC110258131 SOST BMP7 CDH22 CTRB2 A0A287BHN8_PIG CSRNP3 CYP2J34 TTLL10 COX10 TMEM213 PCDH7 DOCK11 IZUMO1 DNAJB3
LOC100155759 PCDH9 CEP250 SOHLH1 ELF4 PCSK4 ssc-miR-2366 PRR35 ZNF423 ORAI2 AHI1 KIAA2012 FAM53C RFX3 TLCD3B OTOS SGSM1 SPRED3 MGAT4C KRT82 CD180 GRK7 MR1 NCS1 ZIC3
MICU3 GAN KCNIP1 CEP85L IQSEC3 NT5DC3 BCL11A COL9A2 CCT8L2 GPR19 BAG2 NPTXR TTC39A NAPB TAFA3 LOC100153093 UCP3 EME1 BICD2 DENND2C LOC100624086 EFS KLF1 ITK KCNN4
ZNF70 ENDOD1 SKOR2 F1S975_PIG PSMB9 ssc-miR-155-3p BICDL1 NFE2L3 MIR105-2 KIAA1549 ABCB9 KCNG2 ARMC9 SALL2 WNT7A FZD10 CD207 ANKRD6 A0A5G2RGZ8_PIG INS LZTS1 TLR9 DACH1 MSI1 FGF23
SACS MBOAT2 CDK1 PAQR6 LOC100302368 COL4A4 PTPN7 NCAM1 ZNF827 LOC100152710 KIF24 ZFP92 PIANP SLC5A2 KRTCAP3 ZDHHC2 TIAM1 KCNQ4 HOXA2 MAGEB18 IGSF10 SCN4A SHISAL1 LOC100511639 LRP2
SNORC FRMPD2 SUV39H1 LHX6 GZMM TMEM212 SPOCK3 LRCH2 ASAP3 KRT75 IL21R PDYN AMER1 PAK6 VWA2 SMAD9 GRIN2C LOC110259006 MIR484 SLC18A2 WDR31 KCNMB1 HAS2 SP4 CACNA1I
SSTR1 ITGA8 MCM9 SUSD3 MIR192 MIR100 TCF15 ANK1 LPAR4 C5H22orf23 TKTL2 BLNK SLCO5A1 RAB11FIP4 ALOX5 FAM178B KCTD1 CD248 NKX2-1 SP6 MOK NEDD9 CLIC5 ASPNAT GRIK3
LIPE ENTREP1 DLEU7 LOC100736607 CFAP65 UTF1 RTTN PRDM1 PRKCQ MIR324 LOC100523805 TTC9B CTRL BHLHA9 SCLT1 NRIP3 MAP3K12 VSTM2A FLT3 PHYHIP MYO18B TTC9 YBX2 DTL LOC100512210
ARHGAP39 FUT9 ADAM11 KLHL35 PRSS22 IL25 LOC100517649 LOC100152873 SLC9B1 CCDC74B PLCE1 SLC2A7 LOC110258855 FAR2 LOC100516454 NTRK2 LOC100520042 GDAP1L1 FHOD3 DIAPH3 HOXC13 ZBTB8A RADIL ARHGEF16 LOC396787
SGCA FAT3 NLRC3 PLPPR5 SEZ6L PHKA1 ARNT2 AOC1 CC2D2A PCDH15 MYEF2 KCNA3 TRAF5 ZNF648 LOC100517771 AZIN2 SP7 ART1 ssc-miR-1249 F1RYH2_PIG NEDD4 CALCR ADAMTS20 SLC35F3 SYNPO2L
STK26 IRAG1 SGO2 UNC80 ABCC10 LOC100157785 DDX4 ADAMTSL1 SCN5A PIN1 EFHD1 ZNF541 GJD4 BRICD5 CCN5 LOC100156766 F1RI37_PIG SLC45A1 CTCFL LAMC3 NTF4 GRM7 FGF8 LOC100524388 CDK15
NMNAT2 NEIL3 NPFF PKD2L1 MICALL2 CASS4 CLDN17 SLC13A4 LOC100156611 DEFB114 LOC100523079 CALY TTK TDRD1 PIP4P2 CA5B SPAG5 EMILIN3 MIR214 A0A286ZW56_PIG LOC100623999 CPEB1 KLHL14 LOC110255217 KCNU1
LOC100514860 ISM2 MEOX1 AURKB ssc-miR-28-5p LOC100520313 LOC100516631 MYT1L LOC100738739 HS6ST2 TUB NDST3 C2orf73 GRAMD2A GUCY2D ATP4B LOC100154757 MIR218-1 SBSN PHLPP2 WDR87 KCNJ2 ANOS1-2 CELSR3 SLC6A17
SFRP2 TP63 RNF151 ssc-miR-30c-5p LRRC3C CFAP58 POU3F4 SCML2 ZBTB26 LHFPL1 STK36 A0A287BDN8_PIG LRP8 LOC100518330

Genes annotated directly: confidence 1, FAANG (140):
- ACKR2 (atypical chemokine receptor 2)
- ADA2 (adenosine deaminase 2)
- ADAD1 (adenosine deaminase domain containing 1)
- ADIRF (adipogenesis regulatory factor)
- ADORA2B (adenosine A2b receptor)
- AJUBA (ajuba LIM protein)
- AOAH (acyloxyacyl hydrolase)
- BANF1 (barrier to autointegration nuclear assembly factor 1)
- BORCS5 (BLOC-1 related complex subunit 5)
- BORCS8 (BLOC-1 related complex subunit 8)
- BRAP (BRCA1 associated protein)
- BRF1 (BRF1 RNA polymerase III transcription initiation factor subunit)
- C14orf93
- C16orf70
- C4orf17
- CACTIN (cactin, spliceosome C complex subunit)
- CALML4 (calmodulin like 4)
- CCDC32 (coiled-coil domain containing 32)
- CCDC68 (coiled-coil domain containing 68)
- CD244 (CD244 molecule)
- CDC16 (cell division cycle 16)
- CKM (creatine kinase, M-type)
- CNOT10 (CCR4-NOT transcription complex subunit 10)
- COA7 (cytochrome c oxidase assembly factor 7)
- CPNE2 (copine 2)
- CRTAP (cartilage associated protein)
- CSF1R (colony stimulating factor 1 receptor)
- DBN1 (drebrin 1)
- DCAF5 (DDB1 and CUL4 associated factor 5)
- DCTN6 (dynactin subunit 6)
- DENND2B (DENN domain containing 2B)
- DHX9 (DExH-box helicase 9)
- DSC2 (desmocollin 2)
- DUSP6 (dual specificity phosphatase 6)
- ECSCR (endothelial cell surface expressed chemotaxis and apoptosis regulator)
- EML2 (EMAP like 2)
- ERCC5 (ERCC excision repair 5, endonuclease)
- ETV5 (ETS variant transcription factor 5)
- FAM110D (family with sequence similarity 110 member D)
- FEM1A (fem-1 homolog A)
- GFOD2 (Gfo/Idh/MocA-like oxidoreductase domain containing 2)
- GHDC (GH3 domain containing)
- GJA4 (gap junction protein alpha 4)
- GLB1 (galactosidase beta 1)
- GPR4 (G protein-coupled receptor 4)
- GZMA-2
- HIRIP3 (HIRA interacting protein 3)
- HTRA2 (HtrA serine peptidase 2)
- HYLS1 (HYLS1 centriolar and ciliogenesis associated)
- INHBC (inhibin subunit beta C)
- IQCF3 (IQ motif containing F3)
- IRF8 (interferon regulatory factor 8)
- KCNS3 (potassium voltage-gated channel modifier subfamily S member 3)
- KLF11 (KLF transcription factor 11)
- KNOP1 (lysine rich nucleolar protein 1)
- KPNA2 (karyopherin subunit alpha 2)
- LDLR (low density lipoprotein receptor)
- LEPR (leptin receptor)
- LIPT2 (lipoyl(octanoyl) transferase 2)
- LMAN2L (lectin, mannose binding 2 like)
- LOC100515166 (keratin, type I cytoskeletal 13)
- LOC100623441
- LOC100624467 (uncharacterized LOC100624467)
- LOC100626015 (BOS complex subunit NOMO1)
- LOC110255686 (patched domain-containing protein 3)
- LOC110258323
- LRRC61 (leucine rich repeat containing 61)
- MARCHF9 (membrane associated ring-CH-type finger 9)
- METTL17 (methyltransferase like 17)
- MFHAS1 (multifunctional ROCO family signaling regulator 1)
- MPV17L (MPV17 mitochondrial inner membrane protein like)
- MSANTD3-TMEFF1
- NDE1 (nudE neurodevelopment protein 1)
- NECAP1 (NECAP endocytosis associated 1)
- NR4A1 (nuclear receptor subfamily 4, group A, member 1)
- NUDT1 (nudix hydrolase 1)
- NUDT16 (nudix hydrolase 16)
- NUFIP1 (nuclear FMR1 interacting protein 1)
- NUP93 (nucleoporin 93)
- OSER1 (oxidative stress responsive serine rich 1)
- PATJ (PATJ crumbs cell polarity complex component)
- PDZK1IP1-2
- PGA5 (pepsinogen A5)
- PHLDB2 (pleckstrin homology like domain family B member 2)
- PI16 (peptidase inhibitor 16)
- PIAS2 (protein inhibitor of activated STAT 2)
- PLAT (plasminogen activator, tissue type)
- POLR1G (RNA polymerase I subunit G)
- RABL2B (RAB, member of RAS oncogene family like 2B)
- RABL3 (RAB, member of RAS oncogene family like 3)
- RASL12 (RAS like family 12)
- RBM23 (RNA binding motif protein 23)
- RFT1 (RFT1 homolog)
- RNF220 (ring finger protein 220)
- RNH1 (ribonuclease/angiogenin inhibitor 1)
- RPF1 (ribosome production factor 1 homolog)
- RRAGD (Ras related GTP binding D)
- RRP7A (ribosomal RNA processing 7 homolog A)
- RSRP1 (arginine and serine rich protein 1)
- S1PR1 (sphingosine-1-phosphate receptor 1)
- SAMM50 (SAMM50 sorting and assembly machinery component)
- SAP30 (Sin3A associated protein 30)
- SEMA3F (semaphorin 3F)
- SENP8 (SUMO peptidase family member, NEDD8 specific)
- SERPINB7 (serpin family B member 7)
- SLC12A4 (solute carrier family 12 member 4)
- SLC25A23 (solute carrier family 25 member 23)
- SLC25A45 (solute carrier family 25 member 45)
- SLC71A2 (solute carrier family 71 member 2)
- SMAD1 (SMAD family member 1)
- SMCR8 (SMCR8-C9orf72 complex subunit)
- SMDT1 (single-pass membrane protein with aspartate rich tail 1)
- SNIP1 (Smad nuclear interacting protein 1)
- SNRPN (small nuclear ribonucleoprotein polypeptide N)
- SPACA1 (sperm acrosome associated 1)
- SPATA7 (spermatogenesis associated 7)
- SPIC (Spi-C transcription factor)
- SREBF1 (sterol regulatory element binding transcription factor 1)
- STRN3 (striatin 3)
- SULT1A3 (sulfotransferase family 1A member 3)
- SULT1B1 (sulfotransferase family 1B member 1)
- TBX21 (T-box transcription factor 21)
- TCEA3 (transcription elongation factor A3)
- TFDP2 (transcription factor Dp-2)
- TMEM101 (transmembrane protein 101)
- TMEM120A (transmembrane protein 120A)
- TNFSF13 (TNF superfamily member 13)
- TNP1 (transition protein 1)
- TPD52L1 (TPD52 like 1)
- TRIM13 (tripartite motif containing 13)
- TRIM52 (tripartite motif containing 52)
- TRNP1 (TMF1 regulated nuclear protein 1)
- USP14 (ubiquitin specific peptidase 14)
- USP39 (ubiquitin specific peptidase 39)
- USP48 (ubiquitin specific peptidase 48)
- VARS1 (valyl-tRNA synthetase 1)
- WDR73 (WD repeat domain 73)
- WDR81 (WD repeat domain 81)
- ZFAND1 (zinc finger AN1-type containing 1)
- ZFR (zinc finger RNA binding protein)

Genes annotated directly: confidence 0, Aarhus | confidence 1, FAANG (195):
A0A286ZL89_PIG, A4GALT, ABCD4, ACCS, ADAM15, ADAM28, ALDH3B1, ANKRD29, AP1G2, AP5B1, ARHGAP18, ARHGAP27, ARHGAP8, ARID3A, ARL4D, ARMC12, ARRDC2, ATG10, ATG4D, B3GNT3, BBS2, BBS7, BCL2A1, BICRA, C15orf41,
C9orf64, CA9, CABLES2, CASP1, CBLB, CCDC34, CCL28, CCR1, CD300C, CD34, CD8B, CD96, CDC23, CDK17, CEBPB, CEMIP2, CEP170, CHAC2, CNN1, CXCR4, CYP2R1, DAPL1, DDX59, DMAC2, DNAJC18,
DNAL4, DOK7, EEF1E1, EPOR, EPS8L1, FAM124A, FAM135B, FAM227B, FBP2, FCER1A, FES, FHOD1, GFM2, GIMAP8, GIN1, GINS2, GLT1D1, GMIP, GPATCH11, GRK4, HAUS3, HEMK2, HHIPL2, HK3, I3LPP0_PIG,
IER3, IFT80, IGSF6, KATNBL1, KCTD13, KDF1, KLHDC8B, KLHL7, KRR1, L3MBTL2, LAMB3, LOC100512285, LOC100513462, LOC100514323, LOC100517502, LOC100523745, LOC100523964, LOC100621389-2, LOC100627283, LOC100737821, LOC100738931, LOC102160313, LOC102165642, LPXN, LYPD6B,
MAP3K10, MAP3K14, MAP4K2, MCF2L, ME2, MIER2, MIIP, MME, MRNIP, MYOM1, NDUFA6, NOTCH3, NSMAF, OAZ3, ORC2, PAK4, PAXIP1, PDCD2L, PGGHG, PHF21A, PIK3CG, PLA2G4A, PLAU, PLEKHA2, PLLP,
PLSCR3, POC5, PRAM1, PSTK, PTK2B, PUSL1, QTRT1, RAD9A, RBM45, RCAN3, RECQL, RGS12, RGS18, RNMT, RSBN1, RUBCNL, S100A8, S100A9, SAMSN1, SDR39U1, SENP7, SEPTIN1, SETD4, SH3BP1, SIRAL1,
SKA1, SKAP1, SLC66A3, SMYD3, SOCS1, SORL1, SPA17, SPINDOC, SPINK2, SRFBP1, SSBP2, ST8SIA4, STK38L, TBKBP1, TBX2, TCP11L1, TFB2M, THAP2, TIPE2, TMEM100, TMEM125, TMEM273, TMEM52, TMPRSS2, TOE1,
TOGARAM1, TOMM40L, TRIP10, TTC8, USP46, USP53, WARS2, WDR41, WDR83, YEATS4, YJU2B, ZKSCAN5, ZNF133, ZNF25, ZNF263, ZNF410, ZNF558, ZNF653, ZNF667, ZNF710

Genes annotated directly: confidence 3, Aarhus; Array; 1 more (45):
A2M, ACSL1, ACTB, AGT, AHSG, AMBP, APOA2, APOE, C3, C9, CFB, CFH, CP, CPB2, CYP2D6, EEF1A1, EPHX1, FGA, FMO1, FN1, FTL, GAMT, GAPDH, GC, GNAS,
HP, HPX, ITIH1, ITM2B, KNG1, LOC106504545, LOC106504547, PLG, RPS3, SELENOP, SERPINA1, SERPINA3-2, SERPINA5, SERPINC1, SERPIND1, SOD1, TDO2, TF-2, TTR, VTN

Genes annotated directly: confidence 2, Aarhus; Array; 1 more (494):
CALU, OSBPL1A, CYP1A1, ZMAT2, SLA-DMA, SLC2A2, BZW1, ECH1, ECI2, EWSR1, HNRNPK, FURIN, UBE2J1, PCBP1, VPS26A, DPYD, MVK, NDFIP2, STT3A, CBX3, LOC100152150, CHN2, TUT7, C11orf54, G3BP1,
MRPS10, PPA1, TFG, IL1R1, CD164, SCARB2, HNRNPUL1, TMEM9B, ACTR2, NECTIN3, NDUFV2, GHR, NDUFV3, NCOA4, STAU1, SLC41A2, HACD3, ANXA11, ARFGAP3, CLIC4, KRT18, NDUFS4, MAN1C1, PLPP1, ECE1,
CDC42, UPP2, ERP44, ACTA2, SRGN, IVD, MYO1B, RAB1A, TSKU, PABPC1, SRPRA, LIPA, TRPC4AP, PSENEN, AKR1D1, BAG3, GCKR, EIF3K, CYP51A1, EIF4H, WBP1L, PRPF8, PRDX3, ABHD5, IL6ST,
MKNK1, LAPTM4A, CEBPD, NELFCD, SLC16A12, ESD, GOT2, WSB1, BAG6, RNF103, HABP2, SGPL1, VPS29, LOC100520329, DAZAP2, ANGPTL3, LRRC28, IGFBP4, COX6A1, PSMB6, LPGAT1, MCFD2, ARPC2, SLCO1B2, FCGRT,
SMPDL3B, GOLIM4, DHRS3, LAPTM4B, C1QA, NDUFB8, ABCB11, MTDH, RND3, OCIAD2, PCCB, ENTPD5, AUH, CLDND1, TAX1BP1, LYPLA1, PTP4A1, HIBADH, KDR, SF3B1, SPCS2, SDCBP, ACAA2, OAF, PPP4R3B,
GAS2, GYS2, CTH, DEGS1, C4BPA, AIG1, DYNLRB1, MMUT, SLC22A1, GNAI3, ACY1, CTNNB1, DDAH1, NAMPT, FBLN1, CD302, TGFBR2, KRTCAP2, COPZ2, LOC100738642, EXT1, ADK, MLEC, DPP4, SPATS2L,
USO1, MYH11, DCTPP1, HSDL2, MAPK1, LOC100513982, GSK3B, FCGR2B, PECR, SLC25A13, TTC22, CYB5B, ACO2, STBD1, HAO1, OXA1L, TM9SF4, TFR2, APLP2, GULO, C7, VIM, IDH2, KARS1, HSD17B12,
MAL2, BRD2, GHSR, ATP5IF1, CSDE1, HAO2, TM9SF3, ANTXR2, SLA-11, FERMT2, EFNA1, TUBB, CTSZ, PGM1, TM9SF2, TXNIP, A0A287BDP1_PIG, RPN1, CAPZB, TAGLN2, GLRX5, MYL12A, NT5C2, CPN1, PPIF,
MDH1, B4GALT1, RAB5A, FH, AGTR1, AHR, COPS3, PSAP, TPD52, HEBP1, MAX, PCBP2, SERINC1, MTTP, ATRAID, GHITM, C1orf210, NOP58, SEC62, SLC25A27, RTN3, FBXL5, SLC39A9, ID2, ABAT,
GDI2, SEC23A, HPGD, C1QC, SNTB1, ECHDC2, TSPAN3, PBX2, FAABTP, ZMYND11, RNF125, PPP1CB, HSPA8, RAD23B, DPY30, SLA-DRB1, RNF170, LY6G5B, SCLY, F5, DAD1, SLA-DQA, GBE1, EIF4G1, VCP,
HNRNPF, NFE2L2, EIF3H, PCCA, APEX1, UGP2, GLUL, SRSF1, ETNK2, RSC1A1, CCNI, CLDN1, SQLE, REEP3, GRN, SORBS2, EIF2A, GPAT4, ADTRP, GCLC, BMPR2, TM4SF4, SON, ORMDL3, CCPG1,
MCL1, ASGR2, DIO1, DNAJA2, TRAM1, MMADHC, PSME3, MRC1, RAB14, GOLPH3L, MORF4L1, LOC100510957, PIK3AP1, ZFP36L1, TOM1L1, NHERF2, CALD1, PDCD6IP, INSIG1, HHEX, RAB10, ETFA, BNIP3, EIF5A, AMDHD1,
HSD17B8, ETFDH, NIPSNAP1, GINM1, MAN1A1, CTSH, SLC39A14, HYI, DECR1, PSMA4, ABCE1, NUCKS1, SLC27A2, AKR7A2, ACADS, ACOX2, PYGL, CPED1, RNF10, EIF3L, PAPOLA, NIT1, DUSP1, MPZL1, SRI,
ADIPOR2, STAT2, TXN, A0A286ZUD7_PIG, UBE2L3, OLA1, CREG1, UGDH, HLA-DRA, SLCO2B1, SELENOF, DDOST, RBM39, SRRM2, EIF4A1, PCMTD1, IGFBP1, FCN2, ATF4, SEMA4G, ACSL3, CLPX, ARF1, NR1I2, MRPL49,
FLOT1, MET, COPG1, CERS2, PSAT1, ATP6V0E1, ZFAND3, PABPN1, ACTR1B, WAC, OIT3, RDX, C5, TMED10, EPHX2, PLS1, SAP18, ANXA2, ATAD1, HSD17B4, LOC102165761, DNAJC1, TMEM141, PCYOX1, TPST1,
SRSF2, ECHDC1, HNF4A, APMAP, ACO1, ACTN4, GANAB, YPEL5, DDX6, HHLA2, DNAJC3, SLC37A4, DYNLL2, CBR4, TXNDC12, ADH5, DPM1, POSTN, XPNPEP1, ANPEP, MTHFD1, LOC100517166, ERP29, PEX19, ACAD11,
COX7A2L, SNU13, ADHFE1, SERPINA6, PLPP3, TUBA4A, LGALS9, RDH16, SDC4, PCSK6, H3-3A, CTSC, PGLYRP2, PGRMC2, STRADB, STX5, DGCR2, NR1H4, LONP2, NARS1, YWHAZ, ALDH6A1, VAPB, A0A5G2QCF0_PIG, RAB7A,
WASHC5, AS3MT, RNF146, GLO1, ALCAM, ATP5PB, EI24, VMP1, APOF, HNRNPA1, COPA, F11R, YIPF3, RRAGA, SERPINA11, STT3B, ATP1A1, SCARB1, PLD3, PEMT, SEC63, PSMB4, ALDH5A1, USP7, STAT3,
DYNLT1, GPAM, ECE2, HNRNPL, APP, PRCP, CD47, AGMO, LMAN1, A0A5G2QKX6_PIG, ATP5MC1, FMO3, AUP1, EPAS1, PPM1B, NBR1, MST1, OPTN, RRBP1, FAH, ROMO1, ITGA9, SSB, NNT, QDPR

Identifier: BTO:0000759
Parent terms: is a digestive gland; is a viscus
